# hsa-miR-652-5p

Organism: Homo sapiens
Source: DIANA-TarBase v9

Targets supported by HITS-CLIP (30):
- YTHDF3 (YTH N6-methyladenosine RNA binding protein F3)
- RAPGEF2 (Rap guanine nucleotide exchange factor 2)
- BCL11B (BCL11 transcription factor B)
- EIF4A2 (eukaryotic translation initiation factor 4A2)
- TRIM33 (tripartite motif containing 33)
- INPP5D (inositol polyphosphate-5-phosphatase D)
- NSD1 (nuclear receptor binding SET domain protein 1)
- KMT2C (lysine methyltransferase 2C)
- KDM5A (lysine demethylase 5A)
- RPA1 (replication protein A1)
- TMEM120A (transmembrane protein 120A)
- NLGN3 (neuroligin 3)
- SRP54 (signal recognition particle 54)
- PPP2R2A (protein phosphatase 2 regulatory subunit Balpha)
- DNAJC13 (DnaJ heat shock protein family (Hsp40) member C13)
- SLIT2 (slit guidance ligand 2)
- REV3L (REV3 like, DNA directed polymerase zeta catalytic subunit)
- ATAD2B (ATPase family AAA domain containing 2B)
- STAM (signal transducing adaptor molecule)
- YLPM1 (YLP motif containing 1)
- PSD3 (pleckstrin and Sec7 domain containing 3)
- PSMD5 (proteasome 26S subunit, non-ATPase 5)
- NSD3 (nuclear receptor binding SET domain protein 3)
- ERBB4 (erb-b2 receptor tyrosine kinase 4)
- CABLES2 (Cdk5 and Abl enzyme substrate 2)
- MED13 (mediator complex subunit 13)
- STRAP (serine/threonine kinase receptor associated protein)
- PAFAH1B1 (platelet activating factor acetylhydrolase 1b regulatory subunit 1)
- MTMR12 (myotubularin related protein 12)
- LRPPRC (leucine rich pentatricopeptide repeat containing)

Targets supported by PAR-CLIP (25):
- ABHD4 (abhydrolase domain containing 4, N-acyl phospholipase B)
- ACBD3 (acyl-CoA binding domain containing 3)
- ADGRG6 (adhesion G protein-coupled receptor G6)
- ARHGAP5 (Rho GTPase activating protein 5)
- CD4 (CD4 molecule)
- CEBPZOS (CEBPZ opposite strand)
- DDX4 (DEAD-box helicase 4)
- ERGIC1 (endoplasmic reticulum-golgi intermediate compartment 1)
- IL2RB (interleukin 2 receptor subunit beta)
- KMT2D (lysine methyltransferase 2D)
- LEPROTL1 (leptin receptor overlapping transcript like 1)
- PAQR3 (progestin and adipoQ receptor family member 3)
- PARM1 (prostate androgen-regulated mucin-like protein 1)
- PEX26 (peroxisomal biogenesis factor 26)
- RIF1 (replication timing regulatory factor 1)
- RORA (RAR related orphan receptor A)
- RPS2 (ribosomal protein S2)
- RREB1 (ras responsive element binding protein 1)
- SSH2 (slingshot protein phosphatase 2)
- TGIF2 (TGFB induced factor homeobox 2)
- TMEM260 (transmembrane protein 260)
- TOX4 (TOX high mobility group box family member 4)
- UFSP2 (UFM1 specific peptidase 2)
- WASHC5 (WASH complex subunit 5)
- ZBED4 (zinc finger BED-type containing 4)

Targets supported by qCLASH (9):
- LOC128125822 (uncharacterized LOC128125822)
- CNOT9 (CCR4-NOT transcription complex subunit 9)
- INSR (insulin receptor)
- KCTD17 (potassium channel tetramerization domain containing 17)
- DCUN1D1 (defective in cullin neddylation 1 domain containing 1)
- SPCS1 (signal peptidase complex subunit 1)
- NUP188 (nucleoporin 188)
- RBM22 (RNA binding motif protein 22)
- HIPK2 (homeodomain interacting protein kinase 2)
